# isolated growth hormone deficiency type II

Organism: Rattus norvegicus
Source: Alliance of Genome Resources disease annotations
Evidence codes: IEA electronic annotation

An isolated growth hormone deficiency characterized by autosomal dominant inheritance of low but detectable levels of GH1 resulting in variable degrees of dwarfism which are responsive to growth hormone therapy that has material basis in dominant negative mutations in the GH1 gene on chromosome 17q23.3.

Associated genes (1):
- Gh1 (growth hormone 1): implicated via orthology, IEA based on GH1 (Hsa), Gh (Mmu)

Identifier: DOID:0060872
Synonyms: autosomal dominant isolated somatotropin deficiency; congenital IGHD type II; congenital isolated GH deficiency type II; congenital isolated growth hormone deficiency type II; IDIOPATHIC GROWTH HORMONE DEFICIENCY TYPE II; IGHD2
Parent terms: is a isolated growth hormone deficiency
